Increased red cell sickling tendency
Homo sapiens, Human Phenotype Ontology gene annotations

Identifier: HP:0008346
Synonyms: Increased sickling of erythrocytes; Increased sickling of red cells
Parent terms: is a Anemia due to reduced life span of red cells

Genes with this phenotype in their diseases (5):
- BCL11A (BCL11 transcription factor A): Hereditary persistence of fetal hemoglobin-sickle cell disease syndrome (ORPHA:251380, occasional)
- HBG2 (hemoglobin subunit gamma 2): Hereditary persistence of fetal hemoglobin-sickle cell disease syndrome (ORPHA:251380, occasional)
- HBG1 (hemoglobin subunit gamma 1): Hereditary persistence of fetal hemoglobin-sickle cell disease syndrome (ORPHA:251380, occasional)
- KLF1 (KLF transcription factor 1): Hereditary persistence of fetal hemoglobin-sickle cell disease syndrome (ORPHA:251380, occasional)
- HBB (hemoglobin subunit beta): sickle cell disease (OMIM:603903); Hereditary persistence of fetal hemoglobin-sickle cell disease syndrome (ORPHA:251380, occasional)
